Organism: Bos taurus
Source: Gene Ontology annotations
Aspect: biological process
Evidence codes: IEA electronic annotation; ISS sequence or structural similarity

Genes annotated directly (2):
- CASP4 (caspase 4, apoptosis-related cysteine peptidase): involved in, ISS
- TICAM2 (TIR domain containing adaptor molecule 2): involved in, IEA

GO term: positive regulation of interleukin-18-mediated signaling pathway
Any process that activates or increases the frequency, rate or extent of interleukin-18-mediated signaling pathway.
Identifier: GO:2000494
Synonyms: positive regulation of interleukin-18-mediated signalling pathway
Parent terms: is a positive regulation of cytokine-mediated signaling pathway; is a regulation of interleukin-18-mediated signaling pathway
Regulates: positively regulates interleukin-18-mediated signaling pathway
